Gene class: Single cell expression cluster 81: Alveolar cells - Lung function
Species: Homo sapiens
Database: Human Protein Atlas

Genes (64):
ABCA3, ACOXL, AGER, AGTR2, ALOX15B, ALPP, BAHD1, BFSP1, BMP1, C16orf89, C1orf167, CACNA2D2, CEP70, CISH, CTSH, DESI2, DPY19L1, DUOX1, DUOXA1, EMP2, ESYT3, FLRT3, GGTLC3, HSD17B4, LAMP3,
LMO3, LNX2, MBIP, MCCC1, MGST1, MRPL14, MS4A15, MTRR, NACC1, NAPSA, NKX2-1, PCDHAC2, PDP2, PLA2G4F, PLXNA1, PXMP4, RHOBTB2, ROS1, SCGB3A2, SDC4, SFTA2, SFTPA1, SFTPA2, SFTPB, SFTPC,
SFTPD, SGMS2, SLC22A31, SLC26A9, SLC34A2, SLC6A14, SNX25, SNX30, SUSD2, TMEM125, TMEM238, TMEM63B, TMEM87A, ZBTB42
